Organism: Mus musculus
Source: miEAA, RNALocate mature

microRNAs (15):
mmu-miR-140-5p, mmu-miR-21a-5p, mmu-miR-191-5p, mmu-miR-23b-3p, mmu-miR-301a-3p, mmu-let-7g-5p, mmu-miR-342-3p, mmu-miR-31-5p, mmu-miR-142a-3p, mmu-miR-29a-3p, mmu-miR-223-3p, mmu-miR-93-5p, mmu-miR-23a-3p, mmu-miR-146a-5p, mmu-miR-142a-5p

microRNA set: Extracellular vesicle
